Organism: Homo sapiens
Source: Alliance of Genome Resources disease annotations
Evidence codes: IEP expression pattern

Associated genes (1):
- CCND1 (cyclin D1): marker, IEP PMID:19248223

Disease: pancreatic solid pseudopapillary carcinoma
A pancreatic carcinoma that is characterized by its papillary architecture.
Identifier: DOID:6827
Parent terms: is a pancreatic carcinoma
